Organism: Homo sapiens
Source: GenCC gene-disease validity submissions

Genes (1):
- DPAGT1 (dolichyl-phosphate N-acetylglucosaminephosphotransferase 1): definitive (autosomal recessive, ClinGen) PMID:10536042 PMID:22492991; strong (autosomal recessive, Labcorp Genetics (formerly Invitae)) PMID:12872255 PMID:22304930; supportive (autosomal recessive, Orphanet) PMID:20301507; definitive (autosomal recessive, G2P); 1 more

Disease: DPAGT1-congenital disorder of glycosylation
Identifier: MONDO:0011964
